Set: ALPK3
Species: Homo sapiens
Database: Harmonizome dataset Pathway Commons Protein-Protein Interactions
Description: alpha-kinase 3.  (NCBI Entrez Gene Database, 57538)
Link: http://www.ncbi.nlm.nih.gov/gene/57538
Set type: interacting protein
Association: protein-protein associations from low-throughput or high-throughput protein-protein interaction data
Measurement: association by data aggregation

Genes (486):
AAK1, ABCA1, ABCA9, ABCB1, ABL2, ABRA, ACACA, ACACB, ACOX3, ACTB, ACTC1, ACTN4, ACVR1, ACVR1B, ACVR2B, ADAM28, ADAMTS20, ADCK1, ADK, ADNP, AFF4, AGK, AGPAT1, AHNAK, AHNAK2,
AHRR, AIFM2, AJAP1, ALDOA, ANAPC5, ANAPC7, ANLN, ANP32A, ANXA2, AP2A1, AP2B1, AP2M1, AP4B1, ARAF, ARFGAP1, ARG1, ARID4B, ARID5B, ATAD3B, ATF2, ATM, ATP5F1A, ATP5F1B, ATP5F1C, ATP5PO,
ATP6V1D, AURKA, AURKB, AZI2, BAHCC1, BICRA, BMP2K, BMPR1A, BPTF, BRAF, BRD10, BRD3, BRD4, BRWD1, BTK, BUB1, C2CD5, C4A, CACNA1G, CAD, CALCOCO2, CALD1, CAMK2B, CAMK2D, CAMK2G,
CAMKK2, CAVIN3, CBFB, CCM2L, CCNH, CDC26, CDC42EP1, CDK1, CDK12, CDK13, CDK2, CDK5, CDK5RAP2, CDK7, CDK9, CDV3, CENPV, CEP170, CEP55, CFAP91, CFL1, CHAF1B, CKAP4, CLEC11A, CLK1,
CLSTN1, CNOT11, CNOT4, CNTN5, COQ8A, CPSF2, CROCC, CSF1, CSK, CSMD2, CSNK1A1, CSNK1D, CSNK1E, CSNK1G3, CSNK2A1, CSNK2A2, CSNK2B, CTBP1, CTR9, CYBA, CYP2U1, DACT1, DCK, DCTPP1, DDR1,
DDX24, DDX47, DDX51, DENND3, DENND6B, DHX58, DIP2B, DIRAS2, DNAH8, DNAJB12, DOK1, DOK2, DPM1, DUSP15, DYNC1LI1, DYNLRB1, DYRK1A, EHHADH, EIF2AK1, EIF2AK4, EIF3J, ELFN1, EP400, EPC1, EPHB1,
EPHB2, EPHB4, ERBIN, ERP44, ETV3, ETV6, EXOSC1, FAF2, FAM117B, FANCM, FASTKD1, FER, FERMT3, FGFR1, FLNA, FN1, FOSL2, FOXC2, FRMD6, FRMPD4, FRYL, FYN, FZD10, FZR1, G3BP1,
GABRR1, GAK, GAPVD1, GEMIN5, GFPT1, GPR158, GRAMD1A, GSK3A, GSK3B, GTF3C4, H1-1, H2AC4, H2AZ1, H2BC14, H3-3A, HADHB, HCFC2, HCK, HIPK1, HIRA, HK1, HNRNPC, HNRNPU, HOXA10, HOXB5,
HRNR, HSD17B4, HSP90AB1, HSPB1, IGF2BP2, IL16, IL1B, IMMT, INPPL1, INSM1, ITGAL, JAK1, JAK2, JUN, KALRN, KANK2, KARS1, KCNG3, KIAA0319, KIF12, KIF20B, KIT, KLF10, KMT2A, LBX2,
LCN12, LGALS1, LGALS7B, LIMK1, LIMK2, LIMS1, LOX, LRP1B, LSM14A, LUZP1, LYN, MAGEB10, MAGI1, MAP1A, MAP2K2, MAP3K1, MAP3K11, MAP3K2, MAP3K3, MAP3K4, MAP3K5, MAP3K7, MAP4K2, MAP4K5, MAP7D1,
MAPK1, MAPK14, MAPK3, MAPK6, MAPK9, MARK1, MARK2, MARK3, MARK4, MAST4, MATN4, MAX, MCF2L2, MCM4, MCTP2, MED12L, MELK, MFHAS1, MIB1, MIDEAS, MLLT1, MNAT1, MRGBP, MRPL14, MRTFA,
MTOR, MTRF1, MUC3A, MUC5AC, MYC, MYO18A, MYO1D, NAIP, NAV3, NCK2, NCOR1, NCOR2, NEK11, NEK9, NFIL3, NLK, NOMO2, NPC1L1, NPR1, NPTX2, NQO2, NRDC, NTRK1, NUP98, OBSCN,
OPHN1, OTUD4, PADI2, PAK4, PALD1, PCBP2, PDE4A, PDHA1, PDHA2, PDLIM4, PDPK1, PDS5B, PFDN2, PGD, PHF20, PHF6, PIP4K2C, PITX2, PKM, PKMYT1, PKN1, PKN3, PLA2G4A, PLEKHH1, PLK4,
PLOD2, PML, POLG, POLR3A, POP4, PPA2, PPIP5K2, PPP2R3B, PREX2, PRG4, PRKAA1, PRKAB1, PRKAB2, PRKAR1B, PRKCA, PRKCB, PRKCD, PRKCQ, PRKD2, PRKDC, PRR11, PRRC2A, PSMA3, PSMC1, PSMD2,
PTBP1, PTK2, PTK2B, PTPN18, QPCTL, RAB11FIP5, RAD50, RAG1, RALGAPA1, RBFA, RBFOX2, RBM10, RBM39, RFX7, RIMS2, RIPK2, RPL26L1, RPP30, RPRD2, RPS16, RPS2, RPS21, RPS27L, RPS6KA1, RPS6KA2,
RPS6KA3, RRM1, RRP1B, RUNX1, RUNX2, SACK1A, SACS, SAMD9L, SBNO2, SDF4, SDHA, SEC11C, SEC16A, SERPINH1, SETX, SGO2, SH3RF1, SHANK2, SHC1, SHE, SIK2, SIK3, SIPA1L3, SLC25A10, SLK,
SMARCA5, SMC6, SMTN, SMYD4, SNRPD2, SNRPF, SNX19, SPATA31H1, SPEG, SQOR, SRC, SRRM2, SSB, ST6GALNAC6, STK16, SUCLG1, SUCLG2, SYK, SYNE1, TAF2, TANK, TAOK1, TAOK3, TBK1, TBKBP1,
TBL2, TDG, TEC, TENM2, TESK2, TEX2, TGFBR1, TMEM131L, TMEM94, TMPRSS11A, TMX1, TNFRSF14, TNFRSF18, TNIK, TNK1, TNK2, TNPO1, TNR, TNS2, TPH1, TPP1, TRABD2A, TRAK1, TRAP1, TRPM1,
TRRAP, TTN, TUBA1B, TUBA4A, TUBB3, TUBB6, TUFM, TXN, TYK2, UBA1, UBA52, UBTF, ULK3, UQCRFS1, USP10, USP36, USP48, WDFY3, WEE1, WIPF1, XKRX, XYLT1, YAF2, YES1, ZBTB18,
ZBTB40, ZC3H18, ZC3H7B, ZFHX3, ZNF106, ZNF354B, ZNF541, ZNF586, ZNF703, ZNF740, ZZEF1
